Lsm2-8 complex
Caenorhabditis elegans, Gene Ontology annotations

A heteroheptameric, nuclear protein complex composed of Lsm2, Lsm3, Lsm4, Lsm5, Lsm6, Lsm7, and Lsm8, or orthologs thereof, that selectively binds to snRNAs, in particular U6 or U6atac snRNAs, and also to unspliced transcripts localized within the nucleus.

Identifier: GO:0120115
Parent terms: is a Sm-like protein family complex
Aspect: cellular component
Evidence codes: IBA biological aspect of ancestor; IEA electronic annotation

Genes annotated directly (3):
- lsm-3 (U6 snRNA-associated Sm-like protein LSm3): part of, IEA
- lsm-5 (U6 snRNA-associated Sm-like protein LSm5): part of, IBA
- lsm-6 (U6 snRNA-associated Sm-like protein LSm6): part of, IEA
